Organism: Homo sapiens
Source: Enrichr library Rare Diseases GeneRIF ARCHS4 Predictions
Set type: genes associated with a disease
Resource: https://www.ncbi.nlm.nih.gov/gene/about-generif

Genes (200):
AASS, ABHD12B, AEN, AHCY, AK4, AKIRIN1, ALPL, ANOS1, AP1M2, APELA, ARID3B, ATIC, BEND4, BUB1B, C13orf42, CAD, CARHSP1, CARM1, CBS, CBX2, CD24, CDC25A, CDCA5, CDCA7L, CECR2,
CFAP95, CHAF1A, CLDN6, CLN8, CNMD, CNOT1, CRIPTO, CSE1L, CTB-50L17.10, CYP2S1, DAZAP1, DESI2, DHX37, DNMT3B, DPPA4, EPHA1, EPHB4, ESRP1, F11R, FBN3, FBXL19, FGF4, FGFR1, FOXD3, FOXH1,
FOXM1, FRAS1, FZD7, G3BP1, GATAD2A, GFPT2, GINS1, GLDC, GPC4, GPR176, GULP1, HEATR1, HES3, HHLA1, HMGA1, HMGB3, HNRNPA0, HNRNPA1, HNRNPAB, HNRNPD, HNRNPF, HNRNPL, HNRNPM, HSP90AB1, HSPD1,
HTR7, ICMT, IGF2BP1, IGF2BP3, ILF3, IPO5, JADE1, JARID2, JPT2, KDM1A, KDM2B, KHSRP, KIF26A, KIFC1, KLHDC7A, KLRG2, KRT18P37, KRT24, L1TD1, LARGE2, LARP1, LIN28A, LIN28B, LMNB1, LMNB2,
LOC102724560, LRRK1, LRRN1, MAD2L2, MCM3, MCM4, MCM5, MDN1, MFGE8, MRS2, MSH2, MTA3, MYBL2, N4BP3, NACC1, NANOGP8, NASP, NFE2L3, NKX1-2, NLGN4X, NLN, NODAL, NPM1, NPM3, NR6A1,
NT5DC2, NUP205, PAICS, PARP1, PCDH1, PFAS, PGAM1, PHC1, PHC1P1, PHGDH, PLA2G3, PMM2, PODXL, POLR3G, POU5F1, PPRC1, PRDM14, PRDX1, PRMT1, PSAT1, PSIP1, PTBP1, RBPMS, RBPMS2, RCC2,
RCOR2, RFWD3, RP11-240B13.2, RP11-277E18.2, RPL39L, RPSA, RRAS2, SALL2, SALL4, SCGB3A2, SEMA6A, SEPHS1, SERBP1, SINHCAF, SLC16A1, SLC39A1, SLC7A3, SMARCC1, SMARCD1, SOX13, SPINDOC, TCF3, TCF7L1, TCOF1, TEAD2,
TEAD4, TENT5B, TERF1, TGIF1, TKT, TRIM24, TRIM28, TRIM71, TSR1, UGP2, UNG, USP28, USP44, VASH2, VCL, VRTN, WDHD1, WDR5, WWC2, XPO1, XRCC5, ZBTB12, ZFP42, ZNF589, ZSCAN10

Gene set: Sacrococcygeal Teratoma
